Transcription factor: ZNF282 (zinc finger protein 282)
Species: Homo sapiens
Database: ChEA3 tissue library, prostate
Content: genes co-expressed with the factor in samples of this tissue

Co-expressed genes (300):
ZNF787, POLRMT, ZNF777, SCAF1, NDOR1, SIRT6, IRF2BP1, XAB2, NELFB, RBM42, GNB2, INTS15, TMUB1, TRIM28, RAB35, MAP1S, GMEB2, YJU2, ZNF768, FKBP8, GPS1, CTB-50L17.10, FASTK, ADRM1, RPL8,
CCAR2, SCRIB, MEPCE, PTBP1, RAVER1, SLC2A4RG, POR, DAPK3, TIGD5, INTS1, ZNF837, U2AF2, BAG6, BRAT1, PRKCSH, UPF1, R3HCC1, DHX16, ENKD1, NR2F6, MAD1L1, DNAAF5, REXO1, RNF40, CPSF4,
CHMP1A, DUS3L, CHERP, TP53I13, GIT1, DCAF15, PUF60, AGAP3, CACTIN, PAF1, KLF16, UBE2M, TMEM250, CSNK1G2, FBXW5, PPP1R35, TAF6, BTBD2, SLC4A2, NFKBIL1, ZC3H3, MAP2K2, TAB1, ANAPC2, SPATA2L,
SSNA1, TBC1D10B, CENPB, ZNF784, SACK1H, ATP13A1, ZMYND19, ZNF653, ZNF628, ZNF319, MAP3K10, IKBKG, UCK1, SH3GL1, ZNF212, NELFA, CNTROB, CEP131, MEN1, KLC2, POLD1, ZNF512B, PIN1, SF3A2, CDC34,
WDR46, HSPBP1, KATNB1, HGS, EIF4H, STK11, ZNF775, STRN4, DDX54, SKIC2, NR1H2, PTGES2, ARHGDIA, ZNF598, E4F1, MAF1, RANGAP1, TRAPPC14, TRAF2, SRRT, INPP5E, PSMD3, LMF2, STARD3, EIF3G,
CDR2L, EDC4, RNF126, TRAF7, PRKAR1B, TMEM129, PFKL, CC2D1A, RHOT2, TRIR, ABHD8, CCDC22, GTF2F1, IRAK1, LSM14B, KHSRP, RPS6KA4, SBF1, LSR, THOP1, ZNF668, MIGA2, GNA11, HNRNPL, GTPBP6,
SLC25A1, REXO4, CCHCR1, CDC37, DVL2, DDX41, NOC4L, EVI5L, UBXN6, ZNF408, TMEM259, USP19, MRPL38, UBE2S, THAP11, PPP1R26, TELO2, PPP5C, ELAC2, TIMM44, RIC8A, TSSK6, PDAP1, RPUSD1, DYNC2I2,
TAOK2, AP2M1, CLUH, CEP170B, GPANK1, SNAPC2, TPRN, TSSC4, LEMD2, SLX9, NCKIPSD, FLII, USF2, BAP1, PPP6R1, SNX8, MRPL4, GJD3, HSF1, VARS2, NCLN, GPR137, LRWD1, CTU2, SNAPC4,
TBL3, CLPP, RBM10, PPP4C, AXIN1, DHX38, GET4, GIPC1, PNPLA6, PPAN-P2RY11, RNH1, AKT1S1, FARSA, TSR3, GPAA1, OGFR, PLOD3, SELENOO, FPGS, MTA1, PWWP2B, CHLSN, ALYREF, LMAN2, FXR2,
RFNG, MAP2K7, PELP1, VPS18, PKN1, SNRPB, SLC10A3, FIZ1, SLC52A2, DOHH, FZR1, PCNX3, ZNF579, ENDOG, FAAP100, WRNIP1, TUBB4B, DHX34, DAZAP1, DHRS11, YKT6, NUP62, NLRX1, ARF5, ZNHIT2,
GAS2L1, EIF3B, EVPL, TUBGCP2, RING1, SLC27A4, ZNF865, UCKL1, BORCS6, GTPBP3, IMPDH1, ZCCHC3, ACTN4, BSG, GTF3C5, RCC1L, NDUFV1, LMNB2, RELL2, SGTA, SCYL1, TOR2A, TOP3B, ERAL1, SAC3D1,
CD2BP2, ABHD16B, WDR18, USP5, PPP1R16A, ZBTB22, ABCF3, TOMM40, ZNF316, LMTK3, PRRC2A, NIBAN2, DDX56, AJM1, GPKOW, DDA1, MED24, SART1, CXXC1, SHARPIN, ARHGEF18, PPP2R1A, FAM50A, DBN1, TMEM238
